# 3',5'-nucleotide bisphosphate phosphatase activity

Organism: Bos taurus
Source: Gene Ontology annotations
Aspect: molecular function
Evidence codes: ISS sequence or structural similarity

Catalysis of the reaction: 3',5'-nucleoside bisphosphate + H20 = 5'-nucleoside monophosphate + phosphate.

Genes annotated directly (1):
- BPNT2 (3'(2'), 5'-bisphosphate nucleotidase 2): enables, ISS

Identifier: GO:0097657
Parent terms: is a phosphatase activity
